# Tenosynovitis

Organism: Homo sapiens
Source: DisGeNET, all sources
Class: Disease or Syndrome

Score below 0.1, mostly text-mined (7):
CRP, CCL8, CYP19A1, PRTN3, TNF, SMUG1, SLC40A1

UMLS: C0039520
